GO term: amine N-methyltransferase activity
Species: Homo sapiens
Database: Gene Ontology annotations
Description: Catalysis of the reaction: S-adenosyl-L-methionine + an amine = S-adenosyl-L-homocysteine + a methylated amine. Acts on primary, secondary and tertiary amines.
Identifier: GO:0030748
Parent terms: is a S-adenosylmethionine-dependent methyltransferase activity
Aspect: molecular function
Evidence codes: IBA biological aspect of ancestor; IDA direct assay; IEA electronic annotation

Genes annotated directly (1):
- INMT (indolethylamine N-methyltransferase): enables, IDA PMID:10552930; IEA; IBA
